# mefenamic acid CTD 00006256

Organism: Homo sapiens
Source: Enrichr library DSigDB
Set type: genes related to a drug: targets, kinase assay hits, perturbation signatures and literature links
Resource: http://tanlab.ucdenver.edu/DSigDB/DSigDBv1.0/

Genes (32):
- AKR1C1 (aldo-keto reductase family 1 member C1)
- AKR1C2 (aldo-keto reductase family 1 member C2)
- AKR1C3 (aldo-keto reductase family 1 member C3)
- ALB (albumin)
- CYP1A2 (cytochrome P450 family 1 subfamily A member 2)
- CYP2C19 (cytochrome P450 family 2 subfamily C member 19)
- CYP2C9 (cytochrome P450 family 2 subfamily C member 9)
- CYP2D6 (cytochrome P450 family 2 subfamily D member 6 (gene/pseudogene))
- CYP3A4 (cytochrome P450 family 3 subfamily A member 4)
- HIF1A (hypoxia inducible factor 1 subunit alpha)
- HPGD (15-hydroxyprostaglandin dehydrogenase)
- IL1B (interleukin 1 beta)
- IL6 (interleukin 6)
- KCNK10 (potassium two pore domain channel subfamily K member 10)
- KCNK2 (potassium two pore domain channel subfamily K member 2)
- KCNK4 (potassium two pore domain channel subfamily K member 4)
- NFE2L2 (NFE2 like bZIP transcription factor 2)
- PPARG (peroxisome proliferator activated receptor gamma)
- SELL (selectin L)
- SLC22A1 (solute carrier family 22 member 1)
- SLC22A11 (solute carrier family 22 member 11)
- SLC22A6 (solute carrier family 22 member 6)
- SLC22A7 (solute carrier family 22 member 7)
- SLC22A9 (solute carrier family 22 member 9)
- SULT1A1 (sulfotransferase family 1A member 1)
- SULT1A3 (sulfotransferase family 1A member 3)
- TDP1 (tyrosyl-DNA phosphodiesterase 1)
- UGT1A10 (UDP glucuronosyltransferase family 1 member A10)
- UGT1A3 (UDP glucuronosyltransferase family 1 member A3)
- UGT1A7 (UDP glucuronosyltransferase family 1 member A7)
- UGT1A8 (UDP glucuronosyltransferase family 1 member A8)
- UGT2B7 (UDP glucuronosyltransferase family 2 member B7)
